Set: Dystonic disease
Species: Homo sapiens
Database: Enrichr library DisGeNET
Set type: genes associated with a disease
Resource: https://www.disgenet.org

Genes (147):
NDUFA12 COX15 SLC20A2 MT-ND6 SDHAF1 UBA5 GJC2 NDUFS8 TBP ACOX1 PDHA1 ADCY5 PTS COQ9 SNCAIP KCNQ2 SLC9A6 CKAP2L FOXG1 FBXO7 AP3D1 TIMM8A ATP1A3 UQCRQ ARV1
WDR45 HTRA2 HIBCH NKX2-1 CTC1 BCAP31 PDHX PLA2G6 CYP27A1 POLR3B SLC6A8 NDUFS3 DNAJC6 SLC2A1 CARS2 MT-ND1 PSEN1 SLC30A10 AUH MT-ND2 SPR MT-ATP6 VAMP1 RNASEH2C AP4B1
GCH1 NR4A2 UPB1 TSFM NDUFA9 PSAP DMXL2 QDPR ATP1A2 DNAJC12 ATM PNKP SNCA PLP1 JPH3 POLR3A SUCLA2 PNPLA8 APTX SYNJ1 DLD ECHS1 MT-CYB PCCA GM2A
TXN2 HPRT1 STN1 ECM1 TPK1 UBQLN2 NDUFAF2 NUP62 GCDH PNPT1 GBA1 FA2H AFG3L2 PRKN NDUFS4 CHMP2B ATP7B MRE11 TREX1 NADK2 ARSA DCAF17 VCP ADAR SERAC1
PCCB MARS2 NPC2 IFIH1 MT-ND4L TRAPPC11 MCOLN1 PDGFB TPI1 NDUFAF6 CACNA1A NDUFS7 NDUFA10 SNORD118 TSEN34 PINK1 MAT1A TSEN2 SQSTM1 TTC19 NDUFA2 MPV17 VPS13A SDHA RNASEH2A
ALDH6A1 BSCL2 GLB1 MMADHC SURF1 PANK2 MT-ND4 MMUT FTL MT-CO3 LIPT1 SDHD FOXRED1 COX10 MECP2 BCS1L MT-ND5 NPC1 AARS2 ARX PDGFRB EARS2
